Disease: Huntington's disease
Species: Mus musculus
Database: Alliance of Genome Resources disease annotations
Description: A neurodegenerative disease that has material basis in autosomal dominant inheritance and is characterized by unwanted choreatic movements, behavioral and psychiatric disturbances and dementia and has material basis in expansion of CAG triplet repeats (glutamine) resulting in neuron degeneration affecting muscle coordination, cognitive abilities.
Identifier: DOID:12858
Synonyms: HD; Huntington's chorea; Huntington chorea; Huntington Chronic Progressive Hereditary Chorea; Huntington disease; juvenile Huntington disease
Parent terms: is a choreatic disease; is a dementia; is a cognitive disorder; is a basal ganglia disease; is a Nervous System Heredodegenerative Disorders
Child terms with annotated genes: Huntington's disease-like 1 (1)
Evidence codes: IEA electronic annotation; TAS traceable author statement

Associated genes (133):
- Abat (4-aminobutyrate aminotransferase): implicated via orthology, IEA based on ABAT (Hsa), Abat (Rno)
- Ache (acetylcholinesterase): marker via orthology, IEA based on ACHE (Hsa)
- Agtr1a (angiotensin II receptor, type 1a): marker via orthology, IEA based on AGTR1 (Hsa)
- Agtr1b (angiotensin II receptor, type 1b): marker via orthology, IEA based on AGTR1 (Hsa)
- Apoa4 (apolipoprotein A-IV): marker via orthology, IEA based on APOA4 (Hsa)
- Atf1 (activating transcription factor 1): implicated via orthology, IEA based on CrebB (Dme)
- Atf2 (activating transcription factor 2): marker via orthology, IEA based on ATF2 (Hsa)
- Bax (BCL2-associated X protein): marker via orthology, IEA based on Bax (Rno)
- Bche (butyrylcholinesterase): marker via orthology, IEA based on BCHE (Hsa)
- Bcl2 (B cell leukemia/lymphoma 2): marker via orthology, IEA based on Bcl2 (Rno)
- Bdnf (brain derived neurotrophic factor): marker via orthology, IEA based on BDNF (Hsa)
- Capn1 (calpain 1): implicated via orthology, IEA based on CalpA (Dme)
- Capn11 (calpain 11): implicated via orthology, IEA based on CalpA (Dme)
- Capn12 (calpain 12): implicated via orthology, IEA based on CalpA (Dme)
- Capn2 (calpain 2): implicated via orthology, IEA based on CalpA (Dme)
- Capn3 (calpain 3): implicated via orthology, IEA based on CalpA (Dme)
- Capn8 (calpain 8): implicated via orthology, IEA based on CalpA (Dme)
- Capn9 (calpain 9): implicated via orthology, IEA based on CalpA (Dme)
- Casp3 (caspase 3): marker via orthology, IEA based on CASP3 (Hsa)
- Casp8 (caspase 8): marker via orthology, IEA based on CASP8 (Hsa)
- Casp9 (caspase 9): marker via orthology, IEA based on CASP9 (Hsa)
- Cat (catalase): marker via orthology, IEA based on Cat (Rno)
- Cnr2 (cannabinoid receptor 2): implicated via orthology, IEA based on Cnr2 (Rno)
- Cntf (ciliary neurotrophic factor): implicated via orthology, IEA based on CNTF (Hsa), Cntf (Rno)
- Creb1 (cAMP responsive element binding protein 1): marker via orthology, IEA based on Creb1 (Rno) | implicated via orthology, IEA based on CrebB (Dme)
- Crebbp (CREB binding protein): marker via orthology, IEA based on CREBBP (Hsa)
- Crem (cAMP responsive element modulator): implicated via orthology, IEA based on CrebB (Dme)
- Ctsh (cathepsin H): marker via orthology, IEA based on CTSH (Hsa)
- Cycs (cytochrome c, somatic): marker via orthology, IEA based on CYCS (Hsa)
- Dnajb1 (DnaJ heat shock protein family (Hsp40) member B1): implicated via orthology, IEA based on DNAJB1 (Hsa), DnaJ-1 (Dme)
- Dnajb12 (DnaJ heat shock protein family (Hsp40) member B12): implicated via orthology, IEA based on HLJ1 (Sce)
- Dnajb14 (DnaJ heat shock protein family (Hsp40) member B14): implicated via orthology, IEA based on HLJ1 (Sce)
- Dnajb4 (DnaJ heat shock protein family (Hsp40) member B4): implicated via orthology, IEA based on DnaJ-1 (Dme)
- Dnajb5 (DnaJ heat shock protein family (Hsp40) member B5): implicated via orthology, IEA based on DnaJ-1 (Dme)
- Drd1 (dopamine receptor D1): marker via orthology, IEA based on Drd1 (Rno)
- Dusp1 (dual specificity phosphatase 1): implicated via orthology, IEA based on Dusp1 (Rno)
- E2f1 (E2F transcription factor 1): marker via orthology, IEA based on E2F1 (Hsa), E2f1 (Rno)
- Eif2ak2 (eukaryotic translation initiation factor 2-alpha kinase 2): implicated via orthology, IEA based on EIF2AK2 (Hsa)
- Elk1 (ETS transcription factor ELK1): marker via orthology, IEA based on ELK1 (Hsa)
- F2 (coagulation factor II): marker via orthology, IEA based on F2 (Hsa)
- Fas (Fas cell surface death receptor): marker via orthology, IEA based on FAS (Hsa)
- Fasl (Fas ligand): marker via orthology, IEA based on FASLG (Hsa)
- Fkbp2 (FK506 binding protein 2): implicated via orthology, IEA based on FPR2 (Sce)
- Foxp1 (forkhead box P1): marker via orthology, IEA based on FOXP1 (Hsa)
- Git1 (GIT ArfGAP 1): marker via orthology, IEA based on GIT1 (Hsa)
- Gja1 (gap junction protein, alpha 1): marker via orthology, IEA based on GJA1 (Hsa)
- Glul (glutamate-ammonia ligase): implicated via orthology, IEA based on GLUL (Hsa)
- Gpx1 (glutathione peroxidase 1): marker via orthology, IEA based on GPX1 (Hsa)
- Gpx6 (glutathione peroxidase 6): marker via orthology, IEA based on GPX6 (Hsa)
- Grik2 (glutamate receptor, ionotropic, kainate 2 (beta 2)): implicated via orthology, IEA based on GRIK2 (Hsa)
- Grin2a (glutamate receptor, ionotropic, NMDA2A (epsilon 1)): implicated via orthology, IEA based on GRIN2A (Hsa)
- Grin2b (glutamate receptor, ionotropic, NMDA2B (epsilon 2)): implicated via orthology, IEA based on GRIN2B (Hsa)
- Gsr (glutathione reductase): marker via orthology, IEA based on Gsr (Rno)
- Gss (glutathione synthetase): implicated via orthology, IEA based on GSH2 (Sce)
- Haao (3-hydroxyanthranilate 3,4-dioxygenase): implicated via orthology, IEA based on Haao (Rno)
- Hap1 (huntingtin-associated protein 1): implicated via orthology, IEA based on HAP1 (Hsa)
- Hnmt (histamine N-methyltransferase): marker via orthology, IEA based on HNMT (Hsa)
- Hpca (hippocalcin): marker via orthology, IEA based on HPCA (Hsa)
- Hsf1 (heat shock factor 1): implicated via orthology, IEA based on HSF1 (Hsa)
- Hspa1b (heat shock protein family A (Hsp70) member 1B): implicated via orthology, IEA based on Hsc70-4 (Dme)
- Hspa1l (heat shock protein 1-like): implicated via orthology, IEA based on Hsc70-4 (Dme)
- Hspa2 (heat shock protein family A (Hsp70) member 2): implicated via orthology, IEA based on Hsc70-4 (Dme)
- Hspa4 (heat shock protein family A (Hsp70) member 4): implicated via orthology, IEA based on Hsp110 (Dme)
- Hspa4l (heat shock protein 4 like): implicated via orthology, IEA based on HSPA4L (Hsa), Hsp110 (Dme)
- Hspa8 (heat shock protein family A (Hsp70) member 8): implicated via orthology, IEA based on Hsc70-4 (Dme)
- Hsph1 (heat shock 105kDa/110kDa protein 1): implicated via orthology, IEA based on Hsp110 (Dme)
- Htt (huntingtin): implicated, TAS (Htt<tm1.1Pfs>) PMID:10196365; TAS (Htt<tm1.1Tna>) PMID:11494364; TAS PMID:11062468; 15 more | implicated via orthology, IEA based on HTT (Hsa), Htt (Rno), htt (Dme), htt (Dre); IEA based on HTT (Hsa) | marker via orthology, IEA based on HTT (Hsa)
- Igf1 (insulin-like growth factor 1): implicated via orthology, IEA based on IGF1 (Hsa)
- Il6 (interleukin 6): implicated via orthology, IEA based on IL6 (Hsa)
- Il6ra (interleukin 6 receptor, alpha): implicated via orthology, IEA based on IL6R (Hsa)
- Itpr1 (inositol 1,4,5-trisphosphate receptor 1): marker via orthology, IEA based on Itpr1 (Rno)
- Kdm5c (lysine demethylase 5C): marker via orthology, IEA based on KDM5C (Hsa)
- Lcp1 (lymphocyte cytosolic protein 1): implicated via orthology, IEA based on SAC6 (Sce)
- Lep (leptin): marker via orthology, IEA based on Lep (Rno)
- Map2 (microtubule-associated protein 2): marker via orthology, IEA based on MAP2 (Hsa)
- Map3k5 (mitogen-activated protein kinase kinase kinase 5): implicated via orthology, IEA based on MAP3K5 (Hsa)
- Mbp (myelin basic protein): marker via orthology, IEA based on Mbp (Rno)
- Meg3 (maternally expressed 3): marker via orthology, IEA based on MEG3 (Hsa)
- Mfn1 (mitofusin 1): implicated via orthology, IEA based on Marf (Dme)
- Mfn2 (mitofusin 2): implicated via orthology, IEA based on Marf (Dme)
- Mmp9 (matrix metallopeptidase 9): marker via orthology, IEA based on Mmp9 (Rno)
- mt-Co2 (cytochrome c oxidase II, mitochondrial): marker via orthology, IEA based on MT-CO2 (Hsa)
- mt-Nd3 (NADH dehydrogenase 3, mitochondrial): implicated via orthology, IEA based on Mt-nd3 (Rno)
- Mtnr1a (melatonin receptor 1A): marker via orthology, IEA based on MTNR1A (Hsa)
- Ncor1 (nuclear receptor co-repressor 1): marker via orthology, IEA based on NCOR1 (Hsa)
- Neat1 (nuclear paraspeckle assembly transcript 1 (non-protein coding)): marker via orthology, IEA based on NEAT1 (Hsa)
- Nfe2l2 (nuclear factor, erythroid derived 2, like 2): marker via orthology, IEA based on Nfe2l2 (Rno)
- Ngfr (nerve growth factor receptor (TNFR superfamily, member 16)): marker via orthology, IEA based on NGFR (Hsa)
- Nog (noggin): implicated via orthology, IEA based on NOG (Hsa)
- Npy (neuropeptide Y): implicated via orthology, IEA based on NPY (Hsa) | marker via orthology, IEA based on Npy (Rno)
- Npy2r (neuropeptide Y receptor Y2): implicated via orthology, IEA based on NPY2R (Hsa)
- Nrf1 (nuclear respiratory factor 1): implicated via orthology, IEA based on NRF1 (Hsa)
- Optn (optineurin): marker via orthology, IEA based on OPTN (Hsa)
- Pacsin1 (protein kinase C and casein kinase substrate in neurons 1): implicated via orthology, IEA based on sdpn-1 (Cel)
- Pacsin2 (protein kinase C and casein kinase substrate in neurons 2): implicated via orthology, IEA based on sdpn-1 (Cel)
- Pacsin3 (protein kinase C and casein kinase substrate in neurons 3): implicated via orthology, IEA based on sdpn-1 (Cel)
- Parp1 (poly (ADP-ribose) polymerase family, member 1): marker via orthology, IEA based on PARP1 (Hsa)
- Pcp4 (Purkinje cell protein 4): marker via orthology, IEA based on PCP4 (Hsa)
- Pde9a (phosphodiesterase 9A): implicated via orthology, IEA based on Pde9a (Rno)
- Pls1 (plastin 1 (I-isoform)): implicated via orthology, IEA based on SAC6 (Sce)
- Pls3 (plastin 3 (T-isoform)): implicated via orthology, IEA based on SAC6 (Sce)
- Ppard (peroxisome proliferator activator receptor delta): implicated, TAS (Tg(CAG-Ppard*E411P)#Als) PMID:26642438
- Ppargc1a (peroxisome proliferative activated receptor, gamma, coactivator 1 alpha): implicated via orthology, IEA based on PPARGC1A (Hsa) | marker via orthology, IEA based on PPARGC1A (Hsa), Ppargc1a (Rno); IEA based on PPARGC1A (Hsa)
- Ppp1r1b (protein phosphatase 1, regulatory inhibitor subunit 1B): marker via orthology, IEA based on Ppp1r1b (Rno)
- Ppp1r9a (protein phosphatase 1, regulatory subunit 9A): marker via orthology, IEA based on PPP1R9A (Hsa)
- Prkaa1 (protein kinase, AMP-activated, alpha 1 catalytic subunit): implicated via orthology, IEA based on PRKAA1 (Hsa)
- Prkn (parkin RBR E3 ubiquitin protein ligase): implicated via orthology, IEA based on park (Dme)
- Psmb9 (proteasome (prosome, macropain) subunit, beta type 9 (large multifunctional peptidase 2)): marker via orthology, IEA based on PSMB9 (Hsa)
- Ptgs2 (prostaglandin-endoperoxide synthase 2): implicated via orthology, IEA based on Ptgs2 (Rno)
- Qprt (quinolinate phosphoribosyltransferase): implicated via orthology, IEA based on Qprt (Rno)
- Rrs1 (ribosome biogenesis regulator 1): implicated via orthology, IEA based on RRS1 (Sce)
- Setdb1 (SET domain, bifurcated 1): marker via orthology, IEA based on SETDB1 (Hsa)
- Sin3a (SIN3 transcription regulator family member A): marker via orthology, IEA based on SIN3A (Hsa)
- Sirt1 (sirtuin 1): marker via orthology, IEA based on SIRT1 (Hsa)
- Slc18a3 (solute carrier family 18 (vesicular monoamine), member 3): marker via orthology, IEA based on SLC18A3 (Hsa)
- Slc1a2 (solute carrier family 1 (glial high affinity glutamate transporter), member 2): marker via orthology, IEA based on SLC1A2 (Hsa)
- Srsf6 (serine and arginine-rich splicing factor 6): marker via orthology, IEA based on SRSF6 (Hsa)
- Syne3 (spectrin repeat containing, nuclear envelope family member 3): marker via orthology, IEA based on SYNE3 (Hsa)
- Tbp (TATA box binding protein): marker via orthology, IEA based on TBP (Hsa)
- Tfam (transcription factor A, mitochondrial): implicated via orthology, IEA based on TFAM (Hsa)
- Timp2 (tissue inhibitor of metalloproteinase 2): marker via orthology, IEA based on TIMP2 (Hsa)
- Trip10 (thyroid hormone receptor interactor 10): marker via orthology, IEA based on TRIP10 (Hsa)
- Tug1 (taurine upregulated gene 1): marker via orthology, IEA based on TUG1 (Hsa)
- Ucp2 (uncoupling protein 2 (mitochondrial, proton carrier)): marker via orthology, IEA based on UCP2 (Hsa)
- Vdac1 (voltage-dependent anion channel 1): implicated via orthology, IEA based on porin (Dme)
- Vdac2 (voltage-dependent anion channel 2): implicated via orthology, IEA based on porin (Dme)
- Vdac3 (voltage-dependent anion channel 3): implicated via orthology, IEA based on porin (Dme)
- Wipi1 (WD repeat domain, phosphoinositide interacting 1): implicated via orthology, IEA based on atg-18 (Cel)
- Wipi2 (WD repeat domain, phosphoinositide interacting 2): implicated via orthology, IEA based on atg-18 (Cel)
- Ybx1 (Y box protein 1): implicated via orthology, IEA based on cey-2 (Cel), cey-3 (Cel)
- Ybx2 (Y box protein 2): implicated via orthology, IEA based on cey-2 (Cel), cey-3 (Cel)
- Zdhhc13 (zinc finger, DHHC domain containing 13): implicated, TAS (Zdhhc13<Gt(AC0492)Wtsi>) PMID:23077216
- Zdhhc17 (zinc finger, DHHC domain containing 17): implicated, TAS (Zdhhc17<Gt(RRJ233)Byg>) PMID:21775500

Shown not to apply (2):
- Htt : not implicated, TAS (Htt<tm7Mem>) PMID:9398841; TAS (Htt<tm1Szi>) PMID:7550343; TAS PMID:9398841; 6 more
- Hap1 : not implicated, TAS (Hap1<tm1Hay>) PMID:11971876; TAS (Hap1<tm1Xjl>) PMID:12890790

Further genes annotated to more specific terms (1):
- Prnp (prion protein)
